Gene set: ACTIN FILAMENT
Species: Homo sapiens
Database: Enrichr library COMPARTMENTS Curated 2025
Set type: proteins located in a subcellular compartment
Resource: https://compartments.jensenlab.org/Search

Genes (66):
CORO1B, CORO1A, POF1B, POTEI, LMOD2, PKN1, DMTN, ACTA1, RCSD1, IQGAP1, DIAPH2, TOX4, PLS1, ACTN3, ACTG1, SHROOM4, PSTPIP2, MYO9B, MISP, PSTPIP1, GAS7, AVIL, SPTBN4, DIAPH1, TPM3,
TPM2, ARHGAP6, AIF1, POTEF, TWF1, RHOQ, FHDC1, WAS, MYO6, MICAL2, GAS2, MYO1B, POTEE, LUZP1, ACTC1, MARK2, TPM1, ACKR2, LMOD1, GJB6, ACTL9, ACTN2, PLS3, INF2, MYO9A,
AFAP1, SLC25A23, POTEJ, ACTBL2, GAS2L3, ACTL8, TPM4, PALLD, TWF2, EZR, WIPF1, TMOD1, DIAPH3, AMOT, MICAL1, LIMA1
